Complement Pathway
Homo sapiens, PathWhiz, Enrichment Map gene sets

Identifier: PW064819

Genes (20):
MBL2, CFD, C3, C1QA, MASP2, SERPING1, C1QB, C6, MASP1, C4A, C7, C4B_2, C2, C1QC, CFB, C1R, C5, C8A, C9, C1S
